Gene set: Neuropsychiatric Systemic Lupus Erythematosus
Species: Homo sapiens
Database: Harmonizome dataset DisGeNET Gene-Disease Associations
Link: https://www.disgenet.org/browser/0/1/0/C0752335
Set type: disease
Association: gene-disease associations curated from genetic association studies
Measurement: genetic association by data aggregation from genome-wide association and other genetic association studies

Genes (32):
ACR ALB APOH AQP4 C3 CEBPZ CRP CSF2 CX3CR1 FAM168B FCGR3A FCGR3B GAPDH GRIN2A GRIN2B GRN HK1 IL10 IL6 ITGAM LAMC2 LCN2 MOG SBSN SPP1
TLR4 TNFAIP3 TPI1 TRPC6 TUBA1B UCHL1 VEGFA
